Organism: Candida albicans SC5314
Source: Gene Ontology annotations
Aspect: molecular function
Evidence codes: IBA biological aspect of ancestor

Genes annotated directly (1):
- CAALFM_C302360CA (uncharacterized protein): enables, IBA

GO term: arylsulfatase activity
Catalysis of the reaction: a phenol sulfate + H2O = a phenol + sulfate.
Identifier: GO:0004065
Synonyms: arylsulphatase activity
Parent terms: is a sulfuric ester hydrolase activity
